Organism: Mus musculus
Source: MSigDB 2026.2.Mm, GO biological process

Members (17):
- Apc (APC, WNT signaling pathway regulator)
- Ccl21a (C-C motif chemokine ligand 21 (serine))
- Ccl21b (C-C motif chemokine ligand 21B (leucine))
- Ccl5 (C-C motif chemokine ligand 5)
- Cdc42 (cell division cycle 42)
- Cdc42ep1 (CDC42 effector protein 1)
- Cdc42ep2 (CDC42 effector protein 2)
- Cdc42ep3 (CDC42 effector protein 3)
- Cdc42ep4 (CDC42 effector protein 4)
- Cdc42ep5 (CDC42 effector protein 5)
- F2rl1 (F2R like trypsin receptor 1)
- Gm14137 (predicted gene 14137)
- Kit (Kit proto-oncogene receptor tyrosine kinase)
- Klhl41 (kelch-like 41)
- Rab25 (RAB25, member RAS oncogene family)
- Septin7 (septin 7)
- Srgap2 (SLIT-ROBO Rho GTPase activating protein 2)

Gene set: GOBP_PSEUDOPODIUM_ORGANIZATION
pseudopodium organization
Exact source: GO:0031268
